Organism: Homo sapiens
Source: Enrichr library CellMarker Augmented 2021
Set type: marker genes of a cell type
Resource: http://biocc.hrbmu.edu.cn/CellMarker/

Genes (18):
CD34, CDH5, CXCR4, FLT1, KDR, KIT, MCAM, PECAM1, PLVAP, S1PR1, S1PR2, S1PR3, S1PR4, S1PR5, SELE, SELP, TEK, VCAM1

Gene list: Endothelial cell:Bone Marrow
